Organism: Candida tropicalis MYA-3404
Source: Gene Ontology annotations
Aspect: biological process
Evidence codes: IEA electronic annotation

Genes annotated directly (2):
- CTRG_05689 (translocon subunit): acts upstream of or within, IEA
- TOM20 (Tom20p): acts upstream of or within, IEA

Further genes annotated to more specific terms (20):
- ATG9 (autophagy protein)
- CTRG_00310 (RNA-binding signal recognition particle subunit)
- CTRG_02800 (signal recognition particle subunit)
- CTRG_04600 (signal recognition particle subunit)
- CTRG_05632 (signal recognition particle subunit)
- KAR2 (Hsp70 family ATPase)
- PEX1 (AAA family ATPase peroxin 1)
- PEX12 (ubiquitin-protein ligase peroxin 12)
- PEX5 (Pex5p)
- SEC65 (RNA-binding signal recognition particle subunit)
- SNF7 (ESCRT-III subunit protein)
- SPO72 (Spo72p)
- SRP101 (Signal recognition particle receptor subunit alpha)
- SRP54 (RNA-binding signal recognition particle subunit)
- VPS1 (dynamin-like GTPase)
- VPS21 (Rab family GTPase)
- VPS36 (ESCRT-II subunit protein)
- VPS4 (AAA family ATPase)
- YPT52 (Rab family GTPase)
- YPT53 (Rab family GTPase)

GO term: protein targeting
The process of targeting specific proteins to particular regions of the cell, typically membrane-bounded subcellular organelles. Usually requires an organelle specific protein sequence motif.
Identifier: GO:0006605
Parent terms: is a establishment of protein localization
Child terms with annotated genes: protein targeting to membrane (8); protein targeting to vacuole (9); protein targeting to peroxisome (3); protein targeting to ER (8)
